PMC10243915-uxad037 Suppl Supplementary Table S1B-Table s3b.pdf-471-PAX6 PAX6
Homo sapiens, Enrichr library Rummagene transcription factors

Study: PMC10243915
Set type: gene sets mined from supplementary tables of open-access papers
Resource: https://rummagene.com/

Genes (27):
ACVRL1, ADRA1B, ARHGEF33, ARSK, ATP6V0B, CFAP100, CFAP91, CXCR4, FERMT2, GALNT18, HMG20A, IPO7, KIAA2013, KRT19, LIN28B, LRRC36, MEA1, MOSPD2, MTCH2, NHP2, PDE1C, RPS6KB2, SVBP, TEKT2, UNG,
VLDLR, YBEY
